Organism: Aspergillus nidulans FGSC A4
Source: Gene Ontology annotations
Aspect: molecular function
Evidence codes: IBA biological aspect of ancestor

Genes annotated directly (3):
- ANIA_02857 (putative PHD finger domain protein): enables, IBA
- ANIA_05570 (protein phoW): enables, IBA
- ANIA_09126 (putative PHD finger domain protein): enables, IBA

GO term: histone H3K4me3 reader activity
A histone reader that recognizes a histone H3 trimethylated at lysine 4.
Identifier: GO:0140002
Parent terms: is a histone H3 reader activity
